SMAD5 (SMAD family member 5) (part 3 of 4)
Homo sapiens, GTRD 20.06

Method: at least one ChIP-seq meta-cluster of the factor in the promoter, -1000 to +100 bp from the transcription start site

Bound genes, continued:
AAK1, DSG2, ANKRD13C-DT, TGFBR3, CLEC16A, NRP1, SPCS1, CDC25C, ENSG00000250938, ENSG00000217862, PIGA, FBXL20, UBA2, PCBP1, ENSG00000265008, ZBTB21, CNOT6, PRR11, DMRTC2, POLM, DNAJA3, SHQ1, ZNF207, ZNF268, XPO4,
ZNF142, GM2A, NAXE, KIF18B, GMPS, RALB, TGIF2, ENSG00000226853, IGDCC4, CBLB, LINC03143, ACTR6, CAAP1, RNU4-2, ENSG00000268364, H4C11, SNX2, TNS1, ARL6IP1, MIR100HG, EIF2B5, FAM234A, ZNF599, DNAJC25, GADD45B,
VARS1, MINDY4, SMIM13, AP003119.1, MRPS33, UBXN8, RBM8A, COLGALT2, ZNF213-AS1, AP000474.1, LRP11, ENSG00000259717, AVL9, SIPA1L1, ENSG00000111780, SEPTIN5, RAB32, POLD2, ENSG00000228506, CCND2, RERG, SRSF9, ARL15, DUT-AS1, RPL23AP79,
TIMM17A, FDXACB1, TRIM4, GPR183, NPEPPSP1, TACO1, HMGCR, KANSL1-AS1, NAPG, MIR142HG, ENSG00000231881, AP001160.3, NLN, RNVU1-23, MPPE1, EDEM1, GABRB3, POR, TRIM52, SDSL, PORCN-DT, ENSG00000229647, PIGH, C11orf24, ANKRD46,
ACTR1A, RPS27L, SLC25A15, SH3BP4, POFUT1, DDRGK1, MGST1, TGFBR2, DDX56, AL121944.1, DNAJB14, ENSG00000214189, DPP7, AP005264.1, RPL13, LARS2, CHCHD1, UNC119, SLC38A12, MINDY1, PPP1CC, FBXL6, DCP1B, MFN2, CHM,
HMMR, TBK1, PRICKLE3, PPM1A, ZNF433-AS1, KCTD7, ATP11C, BICRA-AS2, RSL1D1, TSSC4, BLCAP, HMGA1, INTS6L, EIF3H, CASP3, STXBP5-AS1, IGLV4-69, CDPF1, CATSPERE, CWF19L1, NUDT2, TACC2, ACSL1, ZMIZ1, JDP2,
FHIP2A, RFX7, TRIM69, H1-10, OSGIN2, AC093503.1, SNORD3D, FTSJ1, MBOAT2, MTMR14, RANBP2, ILK, DHX16, GUSB, ZDHHC1, RASIP1, DGUOK, PHACTR2, ENSG00000267751, ENSG00000240790, RAF1, WASF1, CAPN15, MGME1, ZBTB38,
DNAL1, AKIRIN2, ENSG00000280194, SERINC1, DIABLO, HINT2, USF2, PRKAG1, SPAG6, GOLGA8B, UBE2F-SCLY, HDAC5, GLMN, AF111167.1, AC005786.2, SREBF1, NEDD1, ZMYND12, ERCC3, SMARCC2, CWC15, ZNF490, TENT5C, EPB41, RIDA,
BRWD3, TUBGCP4, POMK, ZNF468, PHKB, RHOBTB1, ISG15, AFG3L1P, EBNA1BP2, C8orf88, SNX11, SNORD6, TNIK, PTAR1, AKAP17A, CHID1, NBAS, TRMT11, SUGT1P4-STRA6LP, PITHD1, KIAA0825, STARD4, PRKCB, ZCCHC7, CROCCP2,
LINC02901, MTCP1, INPP5D, PLPBP, ALKBH2, MT2A, TIPARP, SCD, MAST4, AC012307.1, ENSG00000277511, AL356652.1, AHSA1, HNRNPLL, SPTAN1, HDLBP, ITPK1, GPATCH4, POLDIP3, LCLAT1, NAA50, RPLP0, AC005342.1, ENSG00000279340, ENSG00000215146,
HRAS, PRH1, TPR, ENSG00000235354, KLF6, MAPK7, MRE11, GUSBP1, TFDP2, AC142472.1, SMYD5, MYL6B-AS1, AC074044.1, SEMA4D, CCL3-AS1, CNOT3, DUSP14, ADAP2, TUFM, OR51B5, ISOC1, ENSG00000279259, PRCP, ECH1, ENSG00000255921,
POGK, HDAC7, AC008764.6, UBAP2, HIBADH, RNFT1, ITCH, TMEM245, OAZ3, TMEM106B, AC079336.1, LRRC45, ENSG00000248925, DNAI1, DNAJC16, UQCR10, ING4, MAN1A1, LOC101928796, TIGD6, IQSEC1, ENSG00000246250, XPOT, CEP170, SNHG10,
PTPN7, ENSG00000258633, C9orf78, NCR1, CAB39, ENSG00000277524, FGGY, TSFM, AC068898.1, LINC03040, LOC124900291, LYPLAL1, MLF2, CYCS, PSMD12, AL023803.3, NPAT, CHMP5, ZNF789, TRAPPC2, SEC61G-DT, TAF2, WWOX, TMEM242, AXL,
RN7SL337P, NKAIN4, AC007923.1, TUBA1B, ASH1L, ENSG00000224616, VARS2, MAN2C1, ENSG00000255073, SCAND1, C12orf57, TOR1AIP2, SLC29A3, CHAMP1, IVNS1ABP, HAUS2, ECI2-DT, RNF26, CCT8, CALHM2, SUCLG1, DBNDD2, CD99L2, PREPL, MPG,
SMC6, RAB11FIP2, WTIP, SCAMP1-AS1, BUD13-DT, ENSG00000213888, RSRC2, ZNF581, PATZ1, ENSG00000272146, DTWD1, COPB2-DT, AC016831.1, DDX11, BLOC1S5, PLRG1, SCAF4, CDCA7L, VPS26A, CLSTN1, FBXL18, TRAF3IP3, ZNF830, KLF1, C10orf88B,
WHR1, AC021678.2, SLC66A2, TRMT61B, SLC33A1, AL596094.1, TRAPPC6B, CISD1, PLA2G6, DMGDH, NCAPG2, RNPEP, DCUN1D1, ENSG00000265888, NEDD8-MDP1, PPFIA1, PPP5C, GET3, MAJIN, GON7, CEP44, SSU72-AS1, NDUFA7, XRRA1, Z99943.1,
CHMP1A, VWA5A, SOX9-AS1, DCAF16, C3AR1, ARG2, SAMD13, GUK1, PRPF3, TOGARAM1, NAALADL2, SMARCD2, CAVIN3, PLEKHF2, ENSG00000273184, BLOC1S6, CALR, AC093249.2, RPN1, CHST12, LINC02980, PSMD4, SMPD4P1, CDC42EP4, ATP5PO,
ZCCHC17, KCTD20, TYW3, AL033504.1, LMF2, MCFD2, ENSG00000243024, C15orf61, DYRK2, ST7L, EIF2AK2, NARS2, BCL7C, AC012358.3, ZNRF3, ACYP1, PQBP1, CTB-1I21.1, SLC12A2-DT, AC093512.1, NCOA5, TDRKH-AS1, PPP1R2, PSMD9, EXTL3,
PDLIM1, GTF2H3, PAWRP1, CCDC28A, PAX8, EML4, FKTN, LOC124903031, CNTD1, CPNE4, PDSS2, GNA13, GPSM1, COPS7A, PUS10, CHMP7, TMPPE, NDUFAF7, EIF4H, UBE3D, ABCD3, PTPN4, ASS1, ENSG00000197182, PLEKHA3,
OTUD7B, COPE, HAUS6, TDH, CSAG4, AC074032.1, YPEL3, AMPD2, VAMP5, SPECC1, AGL, LOC388282, SERPINE1, BOD1L1, SP100, ATP5F1C, QARS1, ENSG00000229989, USP15, LINC02864, TATDN1, SAP18, KLHL22, PRAG1, NLRP6,
RAB14, PVT1, H4C2, ENSG00000236677, ENSG00000257252, ENSG00000258384, MRPS12, CARM1, SGK1, ADAMTS6, LOC101927687, CAPZB, SHOC2, FAM187A, GNPAT, HFM1, VMA21, ENSG00000270332, SRPRA, SIRT3, GTF2A1, EFNA3, UBE2W, SAE1, ENSG00000274775,
GNPDA1, CENPP, ENSG00000225138, CBFA2T2, TRIM7, ATP10D, PSMC3, PDXP-DT, DICER1-AS1, AC008572.1, TMEM164, PDZD11, TMPO, AP001160.2, ENSG00000275294, CCDC18, SYDE2, COX10-DT, ENSG00000278982, PAXBP1, MSL1, PSENEN, MT1X, GTPBP6, PICALM,
ENSG00000272086, CCND1, DDX17, TMEM161A, FHL3, PNPT1, ENSG00000269514, LRCH4, CDK10, DDB1, MCU, ENSG00000238045, PEX10, JUN, SECISBP2L, QTMAN, PSMD8, TIMM23, IKBKE, ANKS1A, PHOSPHO2, LRSAM1, ATG4D, ENSG00000258311, THAP2,
MSANTD3, HSDL2, USO1, CDC123, ALG11, TRAPPC4, SUSD3, UBE2M, ENSG00000277112, COPS8, TNS2, LEF1, ENSG00000223799, SUN1, AC015574.1, SHC1, PIGN, GVQW3, DMXL1, SPCS3, C11orf98, ALG10, SLC9B1, SAMSN1, AGGF1,
PYGL, ELOA, NADK2, U8, ECI2, CACNA1D, SLC25A16, FBXO31, LIX1L, IL5RA, STXBP4, PEAK1, LINC02392, CATSPERG, AKNA, TSKS, AC245014.3, MYO5B, AC008655.2, COX6B1, TIMM8B, AKAP19, PAPOLG, UQCRB-AS1, BRME1,
RWDD3-DT, AC017083.1, RRN3, ENSG00000279884, APOBEC3C, ENSG00000282278, FLYWCH1, YIF1A, IST1, CNGA4, STX5-DT, ENSG00000180385, CCDC77, INVS, MALSU1, GBF1, ADTRP, PRMT2, ENSG00000258881, ZNF566, NUP98, THRAP3, CWC27, WDR5B-DT, PSMD6,
HOMER1, STPG2, AP4M1, TASOR2, TSPOAP1, SSX1, CENPF, BLTP3B, ALG14, ARHGAP19, SMYD4, PRANCR, ZNF395, FOXP4-AS1, MEF2C, RPL6P25, GSTCD, MRPS7, C1RL-AS1, UQCR11, C17orf100, SLC7A7, DRAM1, FARP2, KHNYN,
STAG3L4, POLR2B, IRAK4, RIT1, ZSWIM4, SNORD55, NDUFS6, RNF19A, ZNF365, VPS53, RPS21, PNKP, H3C4, NKIRAS2, SDAD1-AS1, AL136309.4, KDM6B, REXO5, STAT4-AS1, LINC01366, RPF1, ENSG00000271581, CCN2, CA11, STMN3,
PUM1, ANXA1, NME1-NME2, ZFAND5, MAPKAP1, ECHDC1, MEN1, NDUFAF4, YDJC, IL5, ZSCAN21, ZNF219, AC051619.6, ENSG00000272657, TTI1, DDX39A, TLCD1, CDT1, TPI1P2, DMXL2, EBP, CDCA4, RAB40C, TTC1, GSTP1,
STAU1, ASAH1, NUCKS1, CCDC85C, NIPA2, SOS1, MBOAT1, CASP10, TMEM8B, CORO7, INTS6-AS1, ACOT8, PSMB1, SLC22A5, BRPF3, MISO1, MTMR10, DCPH1, P3H1, MIR933, ZMYM3, WDR91, MTERF4, TMEM39B, SERINC2,
ATP5PF, ENSG00000267179, KIAA1958, LRRC8D, NOTCH1, RASSF1, ZFP36L2, TNFAIP3, DIP2A, AL109614.1, NUCB2, LOC124904613, NDOR1, ATXN2, WDR81, PALM2, PRDX2, NONO, ENSG00000261071, CA13, GINS2, SMPD4, HIPK3, SMARCAL1, AL355001.2,
NDUFA5, ENSG00000268750, PCYOX1, SALL2, BRD1, NGLY1, COPS7B, TAF6L, NDUFC2-KCTD14, TRD-AS1, UNC50, SNORD2, CEP95, MTCO3P12, NFRKB, ZNF767P, PPP2R1B, IFRD1, BABAM2, CC2D1A, ENSG00000279491, U2AF2, AKT1S1, ENSG00000234261, XRCC5,
CFAP97, MIR4519, SURF4, RELA, PAX9, BOLA3, ZNF706, EIF1B, AP001178.1, LOC100507250, EIF1AD, YAE1-DT, ZNF888, LINC03009, AURKB, NOL10, FZD1, PPP1R42, NR4A3, AP3B1, DCAF12, ATRX, ENKUR, ENSG00000260774, AL139035.1,
SLEAR, CKAP2-DT, HNRNPUL2, ENSG00000278822, RNVU1-28, ENSG00000224032, ENSG00000261761, TEN1, HACL1, MT-TW, CCDC91, HSPB9, ENSG00000273270, SERF2, RAC2, FABP5, DGKZ, RRP8, OSMR, PIM1, SYS1, PNRC1-DT, OMA1, ENSG00000261002, RB1CC1,
STIP1, DNAJC17, CAND2, ABI1, SHLD2, FAR1, AC145285.3, MAGEA1, TALDO1, GSK3A, ZNF561, RSBN1L, ATP6V0C, USP6NL, ABRAXAS2, THAP9, AP5M1, RHOC, SNORA1, SLMAP, MAN1A2, PARP16, ENSG00000260404, MRPS28, ZFAND6,
VGLL4, TMEM135, CSTF2T, PSMD5, ADAT2, MIR6728, PI4KB, LRRC37A6P, FBRS, ZKSCAN4, NUDT4, ZNF319, MNS1, URB1, PUS3, MICU2, LINC00520, ENSG00000272772, SPEN, CREB5, SRGAP3, Z95114.4, GID4, CCNI, GLUL,
MYL3, DUSP12, MAFF, RN7SKP190, FKRP, NVL, MIR1249, TNS2-AS1, ZSCAN16-AS1, LOC105374655, MKNK1, MCM4, SRSF4, TM7SF3, AMD1, ATF4, SIPA1, DBF4, TIGD1, KDM2A, RIOK3, DOCK7, TAF1A, TARBP1, AL358933.1,
ZNF878, SLK, MIR27A, INO80D, EXOC8, LZTS2, UGDH-AS1, ASPSCR1, ZNHIT3, ZBTB10, NDUFB11, ENSG00000224441, NUFIP2, RUSC2, CD63-AS1, RABGGTB, ENSG00000226570, PIAS1, KAT8, NDUFB3, VPS9D1, HOMEZ, PARD6B, ENSG00000258186, ZBTB44-DT,
NSDHL, FOSB, BPNT1, IWS1, ENSG00000226043, MRPS31, UBE2K, SNORD36A, ENSG00000260018, ENSG00000235944, GCLC, C1D, RBM48, TLE5, MAP3K12, SNRPB2, GOLPH3L, LDAH, ACAP2, MED16, LINC00958, SPAG5, NDUFC2, PRMT1, HMGB1P5,
FOXJ2, ENSG00000267383, DOCK11, LINC02288, GOLGA3, AFF4, VPS39, NRIP3, HDAC1, AP3S2, LSM7, ELAVL1, HNRNPU, FAM91A1, AL118558.3, DPH1, FBXO24, RABGAP1L, KIF13A, AMOTL1, GNA12, ENSG00000144785, RRM1, ZNF140, CFAP210,
ATG5, TRIM61, RNVU1-21, NIPBL, HOXB3, PPA1, SACK1H, AP001269.4, TK2, CIAO1, BTF3L4, CDC42BPG, PSMB5, ORMDL2, AC127024.2, TOB1-AS1, TAP2, BMS1, FOXD1, LSM5, BTG2-DT, CPB2-AS1, NAP1L1, MKI67, AC009133.4,
DNM2, AC083880.1, UBE2D2, ENSG00000257135, INPP5A, MLH3, AC009831.1, TFAP2A, TPD52L1, B9D2, ZNF844, YWHAB, ENSG00000283411, ZNF700, FKBP2, SEL1L3, CCNDBP1, MCF2L, ZKSCAN2-DT, NEMP2-DT, PIKFYVE, COL6A4P1, MTHFSD, ZNF280A, RCCD1,
AC026471.1, OGDH, ZMYM5, TMEM160, PLPPR3, LINC02446, SEPTIN8, AC016773.1, ARID1A, PCMT1, PCBP1-AS1, ENSG00000249069, EXOSC7, PUM3, LYZ, STX17, SDAD1P1, ZNF317, ENSG00000196826, E2F6, LINC00383, RALBP1, HAND2, ACVR1, LINC01448,
PEX13, OVCA2, FBXO9, LINC01126, AZIN1, HBG1, DDX19A-DT, NR2F2, CCDC136, FGD5-AS1, AC009229.2, ZRSR2, DLG1, SAP30L-AS1, BSG, PLEKHH1, TTC33, ZNF83, AC027449.1, APH1B, TIMM13, ENSG00000274760, ESS2, ENSG00000235042, GPR161,
MCTS2, LANCL2, RASGRP4, SNORD15A, MAZ, ENSG00000263934, ATG7, LCMT2, PAOX, WDCP, CHRNA5, OPA3, P4HB, MED19, H2AC11, HIST1H3B, TXNDC16, TMEM167B, TVP23B, TTC16, PDF, KANK2, SPG21, ELK1, SH2B1,
MATR3, ARFGEF2, RNF34, FGD6, HEXIM2, TARS3, MIR548AW, MIR4638, ENSG00000255236, AC104123.1, C1GALT1, RP9, SLC30A1, DDX3X, SUFU, RILP, LYPLAL1-DT, MEX3B, MRPL34, POU2F1, C8orf76, ZNF687, BMP4, HDAC11, CAGE1,
AC010632.1, IARS1, MKKS, ENSG00000233797, LOC101927993, ACO2, ENSG00000271538, MYEOV, TRAF3, ADGRD1, NUP133, HSD17B7, MIR4659B, STX8, USP34, BIRC3, ZNF566-AS1, SNAI1, FAM117A, UBC, WASHC4, FBXO34, SNORD25, ZMAT1, KDM4B,
LDLRAD4, PANK3, DPF2, SNORD101, TSG101, CLCN2, PARVA, TMEM50A, PIP4P1, GOSR2, AC140725.1, FASTKD3, FBH1, SNORA70, EHMT2, NDUFA12, TFCP2, PTTG1IP, TMEM263, TMT1A, FNDC3A, APEX2, RHBDD1, AC110285.6, LINC01572,
NUP37, ARHGAP1, SP7, CARHSP1, AL137060.3, SOX9, ZSCAN30, ATP5F1E, MAGEF1, SNTB2, GTF2E1, RWDD2A, ENSG00000233937, AHDC1, UGDH, PPP1R18, PTDSS1, SLC39A8, HARS1, POLR2L, GUCD1, ADAMTS18, LOC124903629, CENATAC, CPSF6,
SMAD6, PIGM, GMDS, RPL13P5, MIR2113HG, PAPOLA, GAB1, RTTN, ESCO2, UCKL1, VOPP1, PDS5B, AFG1L, PHLDB1, DENND3, LYSMD2, ZSCAN12, LRPPRC, SNORD45C, CARD8-AS1, ASTE1, IMP3, PTGR1, RBM15, TOP2A,
ARHGEF2-AS2, ACAD11, XRCC4, GTF3C4, INPP5B, HIPK1, PNKD, DENND6A-DT, HTT-AS, RPS14, CHCHD4, RETREG2, ZFX, TNFRSF13C, IPO9-AS1, SDHB, UGGT2, ENSG00000244513, DPH2, PSME3IP1, INCENP, EFCAB13, LOC105376944, WEE2-AS1, POLE4,
RFC1, SIAH2, PPP1R15B, ZNF543, SFT2D1, LTO1, BUD23, LINC00886, RBPJ, CTSA, RRP9, STK4-DT, PAWR, CD46P1, ELOF1, AP001062.2, YAP1, POLD3, AP3S1, AAR2, H2AC17, ZDHHC18, SENP2, NUP188, ENSG00000267334,
ENSG00000176700, USP8, PPIL2, ZNF56P, H2AC21, SERHL, RNF111, RASGRP2, PRKAG2, ENSG00000269533, MRAS, AC010761.2, RRAGA, LINC00173, LINC02098, ZEB2-AS1, MIR4515, LRG1, PLA2G12A, STEAP2, RNU6-9, LOC105374971, SAXO6, ZBTB47, HIC1,
RNF141, GABPA, ZNF286B, MEAK7, CMC2, AEBP2, GABPB2, RAD54L, RBM4B, SPTBN1, AC118553.1, ATP6V1G1, GSPT1, NCK2, LOC124903931, LATS1, HDHD2, PSAT1, CENPO, TMEM220, ENSG00000258999, ABITRAM, RPL11, ENSG00000270024, AL359711.2,
CIPC, AUP1, TTC27, BIRC5, RLF, SUGT1-DT, MCM8, DNAJB11, PTCD2, INTS15, FBRSL1, DARS1, DHX37, Z99572.1, SIGMAR1, CSGALNACT1, ZSWIM6, ENSG00000230258, OS9, WAPL, SETD9, PEMT, LOC105373888, TIGIT, ASB8,
MYBL1, OSBPL6, IGF2BP3, PRPF39, ZFAND3, NUDT5, HLA-A, MRPL24, ALDH1A2, OSTC, CDK6-AS1, POLR3D, IL2RB, AP001432.1, LTBP4, ZNF565, ZNF337, AP001046.1, LMAN2L, BZW1-AS1, ZNF200, AC117394.2, SLC25A46, BCRP8, BMPR2,
LCDR, PPP4R3B, MIR3143, SPACA5, MIR5091, H3C11, SNRPE, CHEK1, MORF4L2, ZNF57, ENSG00000264070, CUL4B, DPH5-DT, ENSG00000224418, PFDN1, C11orf21, CUL7, ANKRA2, RBM12, ZNF335, ENOX2, CCDC47, ZNF343, CDKN2AIP, DNAI2,
CGAS, RPS26, EOLA1, TOPBP1, FANCD2, TUBG1, FGFRL1, RFESD, C3orf86P, KLHL36, RPS15AP11, ENSG00000260927, RAB6A, RNVU1-4, TRAPPC5, SGTA, ETFB, RNPS1, BCCIP, CLPP, STRN3, LINS1, ENSG00000268133, TSPAN10, PPP3R1,
CHCHD2, ENSG00000203395, TEX10, MFAP4, ZNF276, SYAP1, KDM2B, WDR25, ACTN3, UBAP2L, GLT8D1, MST1R, AC068473.5, CDR2-DT, SMNDC1, KCNQ1OT1, MTNAP1, XAF1, AHNAK, CSNK2B, ACADSB, AC005381.1, SNORD1C, GBGT1, UGCG,
MIR4466, FBXO5, ZNF302, PSMB7, EBF1, NDUFB6, RNF14, SMAP1, EXO1, ERVK3-1, EIF4A3, HLTF, FZD8, TYW1B, GNAI2, NCAPD2, RCBTB2, SSC5D, DET1, RTF2, ENSG00000282381, CEP83-DT, DENND2D, TESPA1, NRBF2,
GFM2, ENSG00000223653, KRT18, AC121338.1, TBC1D4, RAB11FIP4, RPS18, SDCCAG8, JMY, AC233992.3, ATRAID, RMDN2, E2F7, RHOF, SLC25A12, GLIPR1, H3C1, PRKCH, GPATCH2L, ZNF286A, SMC2, SMG8, PKNOX1, FAM199X, RPSA,
MIGA2, NFKB1, ZFYVE27, MRPS35, TPX2, ENSG00000282024, HNRNPC, ALDOC, NHEJ1, RTCA, FHIT, ZGRF1, H2AC1, TMEM62, PPDPF, ENSG00000225398, AC105935.1, KCTD5, CENPA, HSD17B11, GDPD5, ANKLE2, BMPR1A, ANKRD39, PEX6,
ACBD5, ADSL, ELOVL6, NFKBIZ, CHD1L, PHGDH, FOSL2, H2BC11, HDAC2, CWH43, SPIN2B, JARID2, RRP7BP, AC092720.1, TMBIM1, GPR89P, MLLT10, MBTPS2, RNU7-27P, MPND, NFKBIB, CD22, CHP1, MIPOL1, RMDN3,
GTF2H5, NPHP4, PPP1R16B, AC114956.1, SERINC4, SLC16A10, ABCD1, NUDT16, SEMA7A, BHLHE40-AS1, ZDHHC5, TNKS, KAZALD1, MAP3K13, BBS7, CARD9, PHF14, YARS1, PHF23, ENSG00000232445, ENSG00000186184, LINC00668, ENSG00000256591, ENSG00000262587, EFNA4-EFNA3,
MIR6730, ENSG00000267598, PRDM2, PIP4K2B, C16orf46, LMNB2, PIMREG, NRIP1, AL353651.1, AAGAB, AASDHPPT, COX10, VAMP3, PSMG3, ZNF552, NMNAT3, BTG3, VPS72, SENP6, VDAC2, CBX3, RABGGTA, EIF5, SMIM12, SLC24A1,
TBC1D22B, CDH13-AS2, ZNF724, LAMP2, ENSG00000279713, TRUB1, TMEM42, ATXN7L3B, MIR5588, IZUMO1, FMC1, RAB30, AC244453.2, MRPL15, PSMG2, CCDC57, APPL1, ENSG00000275646, MED7, ENSG00000231154, UBE3B, ACTG1, LINC02175, SFR1, PKD2L2,
ZNF430, TNFAIP8, GAL, PEX26, IQCK, DUS4L, TMEM64, OSCP1, LASP1, DST, ALDH5A1, STK40, NT5C2, PLBD1, RNVU1-26, CTBP1-DT, RBBP6, MAPK1IP1L, FAM174A-DT, RHOG, CFAP70, MAPK8, COQ8A, ARF5, AC092944.1,
HOXB2, EIF3I, ZBTB1, ENSG00000247199, EGLN2, ENSG00000261029, MORC2, ATP6V1E2, VCF2, MPV17L2, RNU1-2, SYNGR4, TAGAP-AS1, ACTR2, THAP11, RSRC1, ECSIT, ENSG00000274922, PPFIBP1, KDM5B, INHBE, SLC40A1, CELF2, MND1, DNAJC8,
ENSG00000223745, FBXL3, PTRH2, CHST14, AHI1-DT, ANP32A, RCC1, MCC, CHMP2B, CTPS1, NUDT19, PRADC1, PROSER1, RIOK2, LTK, PEDS1, FNIP1, TCAF1, ENSG00000278952, TRIM28, ZNF875, MED30, TMSB4X, HTATIP2, PRMT5-DT,
LOC124902013, DPYD, PSAP, NDUFAF3, ENSG00000261886, ENSG00000276805, ISG20, RBBP4, COA3, DMC1, PPAN-P2RY11, SNX10, CPSF3, LDC1P, ENSG00000259827, IFT172, GGH, CIRBP, ADCY7, TRAF4, FAM124B, ZNF263, ENSG00000247324, TBC1D15, TBCB,
ENSG00000270607, DPP3, SELENOOLP, RIF1, GLO1, CREBZF, SMG6, ZNF598, PHF5A, RPS23, GLRX3, KIF4A, TNF, CCDC127, TNRC6C, HAGH, ZNF473-AS1, LOC101929566, ENSG00000272556, H2AC7, MRPL20, ZNF266, METTL22, ANKRD36, ENSG00000258666,
ENSG00000233203, AIFM2, MITD1, RDUR, AL627171.1, ABCB10, HGS, SPDL1, SNUPN, UQCRC1, ZNF28, RNU2-6P, ERV3-1, MIR4664, SVIL-AS1, CTBP1, AL353803.4, SNX27, MTHFD2, DEF6, UBB, APCDD1L-DT, ZNF273, ZFYVE16, MIR4674,
ANKHD1-EIF4EBP3, CNOT12, CYTOR, ETF1, MXI1, LRRC14, PACSIN2, THYN1, VPS33B-DT, AC087388.1, MASCRNA, OAZ1, AC013565.3, SNORA63, AXIN1, LMNA, LUC7L3, PARK7, SLC25A10, SH2B3, ENSG00000260874, NPM3, ORAI3, CD58, NIT2,
WWC2-AS2, JUP, MARCHF8, WDR89, HP1BP3, AL158835.2, SLFN13, DYRK3, TMA7, PHLDA1, PDE3B, AC008443.3, HNRNPM, RPL7A, KPNA5, RBX1, IKBKB, ENSG00000239445, ENSG00000249494, ENSG00000272931, COL16A1, RPTOR, CHMP1B, UBL3, GIPC1,
TTC14-DT, MVD, MYCL, LAYN, LEPROTL1, ACYP2, DUSP19, NOL12, AC020765.2, CKAP5, RAVER1, SRF, FAM86EP, ATF7IP2, PSMD13, GAB2, B3GALT9, SLC25A36, POM121, SDHAF3, FECH, BCLAF1, TMEM131, ZFAND2A-DT, RNVU1-19,
SEC11A, SELENOK, TES, STK32C, GSTO2, ZNF260, COX18, CSE1L, ENSG00000260729, POLD4, NTNG2, SERPINB6, RN7SKP114, ENSG00000267140, CCDC125, CDC45, MMACHC, SIN3A, ZNF778-DT, KLLN, ANGEL2, RBM12B-DT, LINC01140, ENSG00000260778, THEM4,
ENSG00000227671, LIX1L-AS1, TFAM, ANKIB1, NCOA4, MRPL48, ENSG00000240429, ZNF800, H2BC6, ABCD4, ADD2, MRC2, ESR2, HOXA2, NINJ2-AS1, GGCT, CDK6, TRAPPC11, SMIM14, KDM1B, ENSG00000272869, AC020659.2, MIPEP, EIPR1, TCP1,
SNORA10, BMS1P4-AGAP5, HERC1, NPRL3, GTF3A, USP53, CYBC1, ZCCHC14, ZNF574, ENSG00000283563, GUF1, SNX30, NOSIP, ENSG00000272081, PPP1R9B, RAB13, PDCD5, USP47, TWSG1, Z98884.1, CBX7, MAGEA12, ZNF615, CFAP65-AS1, LY6S-AS1,
AC005332.1, DPM2, LINC02356, UNG, GADD45A, SMOX, HERPUD1, MIR3912, ENSG00000188223, INTS11, COMMD3, ZNF79, PPP1R3F, AC010997.3, RBM12B, DIS3, NME6, C14orf39, LAPTM5, CREBBP, SARNP, NGDN, FUS, ISCA2, TMEM165,
SON, AC010487.3, ENSG00000260101, CTC1, COX4I1, ENSG00000251298, TTC13, ZNF33A, KANSL1L, USP31, ENSG00000253330, FAM21EP, PHF20L1, UFSP2, TRIM36, RIMOC1, ZFC3H1, TMEM131L, ENSG00000261067, C8G, SLC25A4, BORCS5, TBC1D25, DECR2, NQO1-DT,
HECTD1, SETDB1, LSM14A, ENO3, ENSG00000271741, TMEM175, GREM1-AS1, METTL26, ENSG00000242337, RPS6KC1, ENSG00000254929, PFKM, RSPRY1, AC083843.2, EEIG2, MTIF3, DNAJB12, ADORA2B, ABT1, NDUFS7, BTBD19, ENSG00000270084, SSH2, LLPH, PFKFB3-AS1,
PLK4, SLIRP, ZNF672, DKC1, NAPRT, TFIP11, LINC03014, SLC35A4, ETFDH, BEST1, NAP1L4, LOC124906712, ADCK2, VPS45, TKFC, PJVK, RNF123, STK16, CLN3, HLA-E, USP37, AL354892.1, SNX9, CCNG1, ZDHHC3,
PAFAH1B1, SLC44A3-AS1, ARFIP1, PSME4, AMDHD1, CDADC1, CENPQ, ENSG00000206417, CCDC71, ITSN2, ENSG00000259270, LGALS8, ATP13A1, LPAR5, POP7, CLDN12, CYREN, UQCRH, MIR5087, SQLE-DT, TVP23C-CDRT4, PPM1G, ENSG00000259347, HSD17B12, TECPR1,
RNA5SP531, ZBTB14, SKA3, LINC02722, TNKS2, AC016027.1, IGLC2, EPPK1, C8orf82, MEAF6, PNPLA4, EIF4G1, DNAJB1, TANK, ENSG00000254860, STK11IP, PPIL1, TACC3, ERLIN2, RAD1, NFAT5, GLUD1P2, MIR1282, CAMKMT, AC231533.1,
BICRAL, TPRA1, TXNRD2, ZNF14, TOB1, LANCL1, ZNF320, MRPL14, SNRPD2, CLIC2, RELT, DENND2B, TMEM217, MIR375, COMMD3-BMI1, ABHD18, MRM1, CCPG1, AURKAIP1, CEP164, ZNF850-DT, LOC124900589, DLG4, VPS26B, ENSG00000268957,
AC120024.1, ZNF551, MRPL18, RNF181, ENSG00000243479, SRP14-DT, ZNF383, ATP1B3, CHD7, FBXL13, HNRNPAB, KATNIP, ZNF436-AS1, ENSG00000256646, WDR26, NUMBL, AL133372.2, SP1, RNU6-502P, ENSG00000250299, MIEF1, RNA5SP283, TNIP1, NRDC, DSCC1,
ENSG00000184220, PSMA1, ENSG00000232098, INTS4, RBM3, LTV1, SNRPN, ENSG00000248503, MIIP, LINC00667, RELCH, IGBP1, AC034102.6, SPRYD7, PXN-AS1, RAB2A, SRFBP1, RPS4XP16, SOCS1, ENSG00000259984, AC009961.1, PRAME, ANKRD54, ANGEL1, RAG1,
IDUA, NUTM2B-AS1, CMAS, RBL1, CDC37, AC005537.1, FAM220A, ENSG00000275613, DMAP1, CYSRT1, AC027031.2, SIDT1, CABIN1, MIR3936HG, ARHGAP28, STEEP1, RMI1, EOLA1-DT, ENSG00000227492, NME1, NDE1, PIGW, SYNJ2, KCNIP2-AS1, ZFP36,
SAMTOR, DHX33, LINC01322, LY75-CD302, SPCS2, UQCC6, MYL6B, METTL14, ENSG00000253720, PARG, UQCRC2, LINC02693, AL031432.3, MTBP, SLC2A13, ALKBH8, RIPK2, YTHDF3, SKIC8, C18orf54, NSFL1C, NLE1, NUP54, AL139288.1, AURKA,
TSTD3, ADSS1, CCDC8, TMC6, ENSG00000267002, PIGO-AS1, ZNF514, AHCYL2, OTUD6B, GLE1, LOC100288637, LRRC51, TXNDC5, BIVM, ZYG11B, AC090409.1, ENSG00000245958, PPP6R1, TMEM120B, GPKOW, HAUS5-DT, REXO2, AL354811.1, FAM89A, CMPK2,
DEDD2, PRRG2, SPMAP2L, SAXO1, CEMP1, TMEM69, LYRM1, ENSG00000267416, AP001363.2, CTBP2, EHD1, AC008897.2, CARS2, PRMT3, MICALL2, CDKL3, ENSG00000273129, SEC61G, GLUD1P3, CHIC2, CALU, PANK2, RPL24, ZNF76, AC015908.4,
PIDD1, FYTTD1, ENSG00000145979, CIP2A, SS18, MRPL52, ENSG00000228144, FAM241A, H2AC15, TBC1D23, GTPBP1, IMPDH1, ZNF805, STRN4, UBA6-DT, ACOT7, MTMR1, LINC02482, FAM133B, RANBP6, TSR1, IDH3B, ENSG00000254616, VRK2, HSD11B1L,
DHFR2, TUT1, SNW1, SMIM2-AS1, S100PBP, C3orf52, UFL1, SIAH1, NDUFS4, LINC00339, ZSCAN25, KIZ, REX1BD, TFEB, PHACTR1, TLE2, ZNF217, AC125611.3, ITFG1, TUBD1, TMEM187, AC015849.2, H4C4, HSPA1B, ATP5MC1,
RARS2, RPUSD2, TRIB1, GMIP, ZNF616, LEO1, ENSG00000270136, YKT6, USP46-DT, PTBP2, ENSG00000259132, GATA1, TTC7B, MPDU1, MTOR, AL136301.1, LYSET, LOC124903523, SNX22, U2SURP, EFHD2, MKRN3, NUBP2, ENSG00000277718, TMEM128,
FKBP4, TCAM1P, INO80C, RSRP1, TMED1, BPHL, BNC2, SKIL, TTC7A, TRIT1, MRPL36, ACTR3, SRSF1, VPS28, UBQLN1-AS1, FAM193A, DCDC1, MIR4435-2HG, SLC25A26, INSIG1, FRAT2, TRIP11, TRIM46, EHBP1, SIRT5,
ZNF773, COG2, SLC16A1, PLTP, LYPD4, STING1, RPS29, NPTN, YAF2, KLHL26, IPO8, KDM6A, PVR, NMU, TIMM50, ADAR, DDX31, RIN2, CCDC90B, SC5D, MRPS30, FANK1, ABHD4, PTPRS, PARAIL,
TRIM26, HM13, KRABD3, ENSG00000260342, TBC1D32, CHPF2, WBP11, TCF25, NHERF1, VBP1, SPG11, CKMT2-AS1, HNRNPD, AC005618.1, BNIP1, DECR1, MCEE, CD52, DEMA1, PAN3, UBXN7, AL121906.1, C12orf76, IL6ST-DT, ELK4,
B4GALT1-AS1, IDE, DHRS13, MACF1, ERGIC1, SPAG16, COPS4, MRPS2, SLC67A2, AC008667.4, PRSS22, SIMC1, HPN, LOC105371430, PTGR2, RPS19, CELSR3, CDS2, FSIP1, ENSG00000252211, CNP, ATM, POLR2F, CTDNEP1, SGK3,
ENTR1, NGRN, STX18-AS1, VPS52, C19orf12, PRDM11, LINC00898, MED21, C1orf232, SEC23A, TBC1D2, ABHD12, LSM14B, USP16, HOXB6, SLC26A6, C12orf43, PLK3, RHBDD3, HOOK3, KIF5B, AC087623.2, FAM120AOS, E2F2, SMAP2,
VPS54, PATL2, SUSD1, MRPL58, DDX52, MAP4K1, ENSG00000272192, EWSR1, LOC107984948, NSD2, MOCS1, MSANTD2-AS1, ENSG00000250644, ENSG00000248222, NF1, HPS3, AGFG1, ENSG00000237753, MIER3, TAOK1, ADAM17, KIF22, IQCC, ENSG00000251445, POLE3,
TMEM72-AS1, ABHD3, KAT6A, AL669970.2, RMP24, NCBP1, ENSG00000253390, ENSG00000226200, CCDC97, LRP10, PTPRC, DENND4A, CASD1, SNRPF, ENSG00000158169, MAP4K5, CRYZ, AL033528.2, EIF4E, HRC, SAR1A, CPED1, EFCAB11, AC145207.2, MAFK,
RNU6-287P, LRRC8B, PSTK, OSBP, CCNG2, UBAC2-AS1, NCOA3, ANKRD37, RRS1, AC021016.3, IL17RC, PIK3IP1, MNAT1, TRIM16L, BIRC2, ENSG00000230530, MRPL50, TFE3, ZNF626, RIBC1, ZNF480, XPNPEP3, ENSG00000273677, ENSG00000267261, AC005696.1,
HNRNPL, CAPNS1, ZSCAN31, ISL2, SLC25A25, SERPINB9, ENSG00000260093, ENSG00000245910, LOC105379109, KIF21A, TMEM116, ARV1, FERRY3, JAK1, ENSG00000116957, MAP3K11, BCAP29, MCM3AP, MRPL40, GNG5, TRAPPC3L, RESF1, ITGA2B, CNOT1, SLC2A11,
VPS8, BAZ2B-AS1, MICOS13, RRP12, TIGD5, NOPCHAP1, H2BC21, COLGALT1, UHMK1, SENP3, SLU7, NXF1, PRKCE, SEC31A, AC022098.2, CHMP3, SNAI3, TAOK3, GLT8D2, PCGF3-AS1, RBM14, EPS8L1, BAG3, ENSG00000215878, IZUMO4,
TCTN3, BASP1, PSMC4, ENSG00000197912, KASH5, AL020996.1, GRB10, FAM151B-DT, ENSG00000259781, RNVU1-31, FAM219B, AC104389.5, NRBP1, CKB, SLC39A14, ZBTB11, LSM4, IFT25, UBE2J1, ALDH6A1, HLA-DQA1, FKBP3, ACSL3, SEPTIN7P2, ZNF782,
SF3B6, H4C13, CD70, PTRHD1, SNX3, B4GALT7, AC127002.2, ENSG00000264920, ANKRD18B, AC005779.2, PLCXD1, MTFP1, ENSG00000229388, GMDS-DT, PIN1, PGR, MIR4258, RAB35-AS1, LOC105372165, TYSND1, BEX2, NACC2, CDK19, AGPAT5, LPGAT1-AS1,
UGP2, FAM138E, IER5L, ATP23, SNORA14B, FRG1HP, BRD2, TEX2, RMP64, KPTN, ADAMTS3, PHLDB2, POLR2F-AS1, CDCA2, USP19, NAA30, SFPQ, FTX, C21orf58, LSM12, ERGIC3, PFKFB2, PHKG2, ENSG00000280426, H2AC16,
ENSG00000106540, LCNL1, AC026202.2, TMEM33, EZH1, AC090527.3, NAA20, KLHL6-AS1, SH2D4A, TOR2A, MID1IP1, ENTPD4, TMEM218, ENSG00000246263, COG5, ENSG00000251003, AIP, GABRE, RBFA, PLEKHB2, SYK, LRRC46, DLST, CPTP, MIR22HG,
ZNRF1, ZNF230, IL23A, STARD7, ST3GAL2, BRD7, ALKBH5, CDCA5, ADGRV1, RAP2C-AS1, ITM2C, ENSG00000252139, EIF2B4, ENSG00000167774, RPRD1B, ENSG00000269038, UTP23, VIM, YBX1, AC007952.4, KRT80, TP53INP1, HDDC2, ENSG00000273179, USP28,
ASB13, BRCA2, COASY, ZCCHC24, ENSG00000225407, FBXO46, ZNF669, TSPAN17, ENSG00000269749, TCEAL8, MIR223HG, ERLEC1, LAMTOR2, KDSR, RER1, RNF170, SLC4A7, ENSG00000257221, CAP1P2, TOR3A, ZNF321P, MAD2L1, H1-2, TUT4, TXNDC11,
BCL7B, BZW2, AC008115.1, ATP5PB, DHODH, ENSG00000280367, AAMP, MX1, SPAG1, ENSG00000283201, LINC02614, LNPEP, COX19, MIR4458HG, GTF2B, IFT74, PDCD7, SDCBP2-AS1, ENSG00000119812, TFB2M, ENSG00000236200, EIF5A, MIR3187, CEACAM21, CUL3,
RDH10, ENPP3, ZNF559, PTMA, KNOP1, OPLAH, LINC01876, GPR85, MKNK2, ENSG00000267322, WARS2, SPTA1, RPS20, NANS, FAM228B, RHBDD2, NFE2L1-DT, SNRPF-DT, IQANK1, COA1, AC006504.7, LRPAP1, LINC02476, LINC01011, CUTA,
ENSG00000223473, ENSG00000274322, PMF1, RNASET2, HDGF, ENSG00000277830, ENSG00000280734, PHF10, CAMTA2, C1QTNF1, DNAJC13, ENSG00000257155, HACD3, RPL9P24, TMEM161B, FIGNL1, CHTF18, USP40, RPL6, RAD23A, GOLGA1, CCAR2, CCDC134, ATG10, NRL,
CHURC1, KLC4, ZEB2, PPME1, RAB30-DT, PECR, ENSG00000214646, ARGLU1, ENSG00000259848, NOL8, MIR320A, ENSG00000273249, BTG1, ZNF652, MORN5, FAIM, RFC5, DMTF1, OGA, NUP58, TREX1, SLC44A1, LEF1-AS1, HMGN2, CERS5,
OSER1-DT, SCAND3, SNAPC2, SLC66A3, BCL10, ZFYVE1, HEATR5A-DT, FKBP9, HPS5, SYMPK, HSF4, ZNF251, ENSG00000235189, AC104662.2, BAG1, RNF4, ZSCAN26, ATP9B, RLIG1, TBC1D31, SIDT2, ZNF852, YEATS2, SMARCA2, TSC22D4,
EXOC4, UBL5, POU2F3, AC019131.1, ZNF826P, ZC3H8, RAB5IF, ATP6AP1-DT, RPS28, FAM168A, DORIP1, RBAK-RBAKDN, NDUFB2-AS1, RNASEH2C, SNRPA1, UBAP1, NOS3, MAN1B1, PAN2, ALKBH4, ENSG00000231369, SNHG12, CHMP2A, NORAD, XNDC1N,
PKN3, ENSG00000224579, ENSG00000261431, ENSG00000232298, OXR1, ANK3, TSACC, ARMC8, LINC03146, SLC8B1, FAM131B-AS2, DHX38, C1RL, MYO19, PITPNA, METTL5, ENSG00000230641, AC090115.1, MIR4757, SLC45A4, SUCLG2, EFTUD2, RPS4X, UFD1-AS1, TESMIN,
DHX15, MZT2B, BCORL1, FRG1JP, TMEM86A, IRF2, ENSG00000272523, ZER1, ZSCAN5A, PCMTD1, POLR1HASP, PJA2, CHI3L2, TMEM223, ZNF711, NAB1, ERCC4, RAB5C, LRCH3, MYC, CYBRD1, MED26, LINC01029, DXO, AKIP1,
DNA2, TRIM41, NT5C3B, ENSG00000225979, ENSG00000269303, GATA2, TXNRD1, MIOS, RAD51AP2, CAP1, FAM222B, TMSB10, THUMPD3, IKBKG, ZNF18, ENSG00000271380, ZDHHC17, PIN1-DT, BBS7-DT, ENSG00000273084, DEPDC5, CSRP1-AS1, MRGBP, GPAA1, RHBDF1,
TMEM230, ENSG00000120709, KRT8P12, GMPPB, LOC102723324, RBM17, BDKRB1, RMRP, THOC1, KDELR3, CD59, PIK3CA-DT, RFWD3, MAPK9, FAM86DP, BLOC1S3, CASP7, AP2A1, ZC3H15, ENSG00000254635, RNF44, AC009812.1, KIF2A, HYPK, RPL17-C18orf32
